GO term: dopamine catabolic process
Species: Macaca mulatta
Database: Gene Ontology annotations
Description: The chemical reactions and pathways resulting in the breakdown of dopamine, a catecholamine neurotransmitter and a metabolic precursor of noradrenaline and adrenaline.
Identifier: GO:0042420
Synonyms: dopamine breakdown; dopamine catabolism; dopamine degradation
Parent terms: is a dopamine metabolic process; is a catecholamine catabolic process
Aspect: biological process
Evidence codes: IBA biological aspect of ancestor; IEA electronic annotation

Genes annotated directly (1):
- DBH (dopamine beta-hydroxylase): involved in, IBA; IEA

Genes annotated directly: involved in, IEA (4):
- COMT (catechol-O-methyltransferase)
- LRTOMT (leucine rich transmembrane and O-methyltransferase domain containing)
- MAOA (monoamine oxidase A)
- MAOB (monoamine oxidase B)
